Organism: Homo sapiens
Source: Enrichr library GWAS Catalog 2025
Set type: genes mapped to variants associated with a trait
Resource: https://www.ebi.ac.uk/gwas

Genes (806):
SEPTIN8 SCAF8 KIN DTYMK NFKBIA CCL22 GPR183 ADORA1 ANKRD16 COL11A2 SUGCT OLIG3 MACC1 RCSD1 BACH2 MAGI1 ZPBP2 VPS13C CREB5 WDR97 SARDH FMNL1 FOXP1 SIK2 RPTN
LRRC3C EGFLAM THEMIS LINGO4 GRID1 PRAG1 LY6G6F MAP3K8 SPRR2F SMARCC2 POU5F1B CCR4 ZBTB39 KAT5 ZC3H10 KPLCE PEF1 TRAF1 SPRR2G EYA2 ADAMTSL4 S1PR4 SESN1 STAC3 MYC
POLI HLA-DRA FNDC9 ITGAV FBXO45 LY6G6D KPRP SPRR3 REEP3 UGT3A1 LEAP2 TDRKH RAB5B IRAG1 GPANK1 IL33 PIGX SEC61B C4B_2 BCR STARD4 RBM17 OR2W1 DCAF1 OR2J2
ERBB3 ADAMTS4 ADAM19 RNASEH2C TFRC NAGLU SAMD5 COL15A1 HLA-DPA1 CYC1 LST1 SYMPK IL18RAP GSAP SPRY4 C4A NANOS2 SOCS1 LCE6A MICA LCE1F NCLN SPEM2 NCR3 HSD17B4
PPFIA4 TSPAN8 ZNF665 MED1 ACO2 KLB DAW1 EFCAB13 RORC CFB SMARCE1 SLC9A4 OR11A1 ERBB2 LY6G5B PCDH12 ID2 SOCS3 TMPRSS15 VARS1 SLC34A1 TAP2 LIME1 SLC25A46 NNMT
NDFIP1 TMEM132D TNFSF15 SHROOM1 TNK2 GAL3ST2 CNTN5 FADS2 ZNF311 TNFRSF11A GNA15 PTGES GNA11 AAGAB CASC3 TAX1BP1 TRPM8 UNC13D TLR10 MAP3K7 HLA-C WNT11 BATF3 IL36R SLC22A5
ATP6V0A1 FAM9C ARPP21 ORMDL3 AP5B1 ERMP1 MSH5 LONRF2 KIF16B LCE2B PAPOLG FAM114A1 TEK IL21R GGPS1 PTPRK AP2A2 GALNT12 INHBA LCE2C SAMD12 NACA PRKG1 NCF4 APOM
ERCC4 PNMT RNF5 ZFYVE26 SPSB1 NEK6 TMEM232 CDK5RAP2 PGLYRP4 GSTCD PMEL SPATA32 HIBADH PRM1 A4GALT CXCR5 SPPL3 TG KLK11 KPNB1 LRP3 IL4R PSMB9 IL2RB BBS12
MUC2 AGFG1 GSDMB ITK NEU4 KIF18B NDUFS2 GJA10 INHBC NEU1 TIAM2 NCAM2 PITPNM2 STAC2 CAMK4 GSDMC PYHIN1 ARHGAP42 RFC1 KIF3A MBOAT1 ZC3H12D OAZ3 CCN4 EQTN
TSPAN14 SCG3 ACBD4 LRRC32 WDR36 UHRF2 SMAD4 MPIG6B OTULINL PLXDC1 SPOCD1 OR14J1 ETS1 LCE1A DENND1B TCHHL1 MYRF SLC7A10 ATG5 S100A7A TRPS1 ADAMTS9 S100A10 TLR6 BCL6
CHIT1 SHARPIN CRCT1 LCE2D KIF11 RAPGEF5 LCE2A CDC6 MED24 S100A9 IL2 THRA CRADD ITSN2 ITGB8 FADS1 TCAP CD70 UBAC2 NOTCH4 SPRR2A AFF4 PBX2 TNFAIP3 BTN3A2
ICE2 KRT26 RTP2 MYPOP LELP1 PSMD3 BAX IL13 PTCD2 TCF19 RARA RBM34 ACTN1 LHPP RIC1 IL4 RPS26 SLC44A4 IL33R NFATC2 TOMM7 LY6G5C ANKH TMEM9 POU2F1
MUC16 MYOG SDR9C7 CDHR3 MYLK4 BRD10 PRRC2A RAD51B RPL41 CARD11 MIEN1 CYTH3 CLIC1 NELFE OR5V1 SP8 NPNT IL15RA STAC ATP5F1C ZDHHC12 KLF12 NEGR1 TAF3 NUF2
LGSN BLTP1 CRNN CEBPA HEXIM2 RORA BAG6 H2BC5 CCHCR1 MRPL10 DPP4 ETV6 NMT1 GLT1D1 CAPSL EHMT2 PRKCH BRD2 ABO LCE1E GAB1 FAM228A SERPINB10 GRM3 SKIC2
TGFBR1 MTCL3 JAZF1 PHF5A NAB2 SEMG2 SIPA1 HSD17B6 PDLIM4 INTS12 THEM4 OR12D3 EEFSEC FLRT2 TBX21 IL1R1 LCE5A PEX14 TNFRSF11B RANBP6 DDX39B SPHKAP B4GALT3 CYP21A2 IFI44
CLSTN2 KRT222 UBASH3A SERPINB2 SP6 PPP1R1B NPSR1 DMXL1 NSMCE1 NXPH4 TRIM71 FOXA3 WBP1L HRNR PRIM1 OR2J3 RDH16 TMPPE TCHH CRB1 MAF1 TNXB NEUROD2 SPRR2E ZBTB10
RARB UVRAG SMAD6 NPEPPS GRIN3A HCRTR1 SLC30A8 R3HDM2 CADM3 CASP8AP2 RIN3 IL7R CEP83 SPRR1A PPP2R1B MAP4K4 S100A11 OSBPL7 HSPA1B OR12D2 LCE3E PLCL1 GATA3 C1QL1 PHOSPHO1
EMSY FER PREP CRTAP IKZF3 TNP2 WIPF2 OR1M1 STAT5B LCE3D PRM3 EGFL8 PTGES3 SRGAP2 TNFRSF1B IVL GPR18 GPSM3 DRAP1 POU5F1 CCL20 THAP12 LCE4A ENO1 SPRR2D
TOB2 ACO1 LTB SMAD3 NEMP1 LRRIQ3 RUNX1 NFKBIL1 TMSB4X SCUBE3 TNF CEP19 FOXB1 CD200R1 SGCG IPCEF1 HLA-DMB RING1 RELA CREG1 ARID4B AP1S3 HMSD ZNF217 TNFRSF6B
CHI3L1 PSORS1C1 CACNB1 PSMB8 ATXN2 TMCC3 PFKFB3 ILDR1 IKZF1 CEP85 AKAP6 HIVEP1 CSF3 STARD3 MICB HLA-DQB2 GNGT2 TNFSF18 TMEM258 SHMT2 SERPINB7 THEM5 MAP2K5 BTNL2 GSDMA
CCNI2 KRT27 PLCL2 FLG2 CTSW H4C8 HLA-DRB5 CELF2 CFHR2 ADGRL4 DEXI IL6R ARL5C HLA-DOA LAYN ZFP36L1 SENP7 RTF1 GTF3C1 CD247 CFHR5 SLC4A11 SLC2A4RG RNF144A ZBTB38
IL18R1 TRPC3 RCOR1 CIITA SUSD6 PDGFRA UPK2 PKN3 TNFAIP8 IDE MRPL9 ZNF704 COL16A1 TPRG1 P4HA2 UBE2E2 PRKCQ DDX6 LBH NR1D1 MEX3C TRIM27 OVOL1 TLR1 C4B
FBXL20 SPRR1B OR2H1 MUC6 TSBP1 ATP6V1G2 ITPKA MYO9B IL21 FIBP PDE4D AIF1 LTA HLA-DMA TCP11 HLA-DOB RNF14 MYBPH NCOA1 IRF2BP1 NRROS SMAD7 SUSD5 RSPH6A HSPA1L
MYO1A MUC5AC ZBTB12 EFTUD2 KLF2 GDF9 RAPGEF6 TPD52 IQCH GPX5 KDM8 PAK2 VWA7 GRB7 MDN1 FURIN SMCP LCE3B PLCD3 ABHD16A HIVEP2 ZNF365 KYNU FPR3 SOWAHA
DNAAF9 LCE1D AGER LRRC46 TSHZ2 CLEC16A INSM2 MUC5B LCE1B KRT24 ABCB5 AHI1 DOCK3 D2HGDH BRAP PRR5L BCL9L HLA-DPB1 ATG4B LCE3C C2CD4D TNFRSF8 FOSL1 MSL1 GRM4
TLE5 EXOSC4 TPD52L3 TBL1XR1 HDAC7 LHFPL6 IKZF4 PBX1 BBS9 CCDC85B SPRR4 TRAF3 RAPGEFL1 AGPAT1 ARFRP1 ADAD1 HLA-DQA1 MIIP ARHGAP27 TBKBP1 WDR88 MPND SUOX MLANA GLDC
C2 CSNK2B BOLL OR2B3 IGFN1 SPRR2B S100A8 FEN1 TAP1 EIF3H RASGEF1A DCAKD KLF5 IL5 HSPA1A TRIO CDK2 DXO TSKU DMRTA1 ATP6V1G3 IL1R2 AQP5 GNPDA1 HLA-B
PHB1 MECOM LRP1 GLB1 FOXR1 SLC9A2 PA2G4 PDS5B ATRN ZBTB46 MYL6 DDAH2 UQCRQ MAP2K4 CSMD3 WDR72 PPP1R3F TBXT CDCA7 WDR53 ADAMTSL3 ELAVL2 BCL3 PGLYRP3 DTWD2
ARRDC1 RERE RYBP SAPCD1 PLXNC1 SLC24A2 SLC19A3 ACTL9 MAP3K14 MYL6B XRCC6 IL6 THRB NIPAL4 RPL19 MCCD1 ZGPAT ANXA2 PTP4A1 TBCK BMPER PTPRC HLA-DRB1 ESYT1 HLA-DQA2
TRAP1 FBXO11 SLC22A4 COPS8 FLG S100A12 CD80 RTEL1 ABI3 PSORS1C2 KRT25 GPAA1 COG6 MRPS28 LCE3A TM9SF2 TAC3 CLIC6 LY6G6C HLA-DQB1 ATP10B FASLG GDNF ING5 TESPA1
OTULIN FCER1G ADGRB2 IL2RA RAF1 LSM2 STAT6 NOD2 CCR7 ARHGAP5 ITPKB MPPED2 TNFSF4 GLI3 PRDM11 CYFIP2 SCRN2 IRF1 KIAA0408 HYCC1 OR10C1 SLC8A1 ZNF652 PGAP3 TNS4
FBH1 LPP LCE1C AFF3 RAD50 COLEC10 RIIAD1 ADAMTS10 PRM2 SLU7 BCL2L11 NR1D2 ALG2 DYSF RUNX3 HHEX GFAP ANAPC1 JMJD1C CDK12 ARHGEF3 PRR9 RNF41 TSLP BBS7
KLF3 PCDH20 PCP4 MOB3B HEXIM1 FAM170A

Gene set: ASTHMA
